Organism: Rattus norvegicus
Source: Rat Genome Database disease ontology annotations
Evidence codes: ISO sequence orthology

Genes annotated directly (1):
- Rhoa (ras homolog family member A): ISO from CTD PMID:31570889

Further genes annotated to more specific terms (239):
Aak1, Acp4, Actb, Adcy2, Adnp, Alb, Alpl, Alx4, Ambn, Amelx, Amtn, Ankh, Ankrd11, Antxr1, Arid1b, Arsl, Ascl5, Asxl3, Atp1a3, Atp6v1b2, Axin2, Bap1, Bcor, Bmp2, Bmp4,
Bmpr2, Braf, Brf1, Camk2a, Camp, Cbs, Cd86, Cdh1, Cdk13, Cftr, Cftr<em1Ang>, Cftr<em2Ang>, Chchd2, Chchd2l2, Chd2, Chd3, Chd7, Chek2, Chst3, Chsy1, Cnnm4, Col11a2, Col17a1, Col1a1, Col1a2,
Col2a1, Col4a1, Col7a1, Csf1, Csf1<tl>, Csnk2a1, Cst6, Ctbp1, Ctnna1, Ctnnb1, Ctnnd1, Ctsc, Ctsk, Dennd5b, Dhdds, Dkk1, Dlx3, Dnm1l, Dpagt1, Dsp, Dspp, Dst, Ebf3, Eda, Eda2r,
Edar, Edaradd, EdaraddswhKyo, Elmod3, Enam, Ep300, Evc, Evc2, Exoc2, Fam20a, Fam20c, Fat4, Fermt1, Fgf10, Fgf3, Fgfr2, Fgfr3, Fis1, Flnb, Foxa2, Fpr2, Fzd6, Galns, Gatad1, Gja1,
Gli3, Gnb2, Gpr68, Grem2, Grhl3, Grin2a, Gzf1, Hcn1, Hcn2, Hcn3, Hmgn2, Htr2a, Huwe1, Hycc1, Ifih1, Ifng, Ift172, Igf1, Igf1r, Igfbp3, Ikbkg, Il11ra1, Il1b, Il1r1, Irf6,
Irx5, Itgb6, Itpr1, Kat6b, Kcnq2, Kdf1, Kif4a, Kif5b, Klk4, Kmt5b, Lamb3, Lef1, Lemd2, Lonp1, Lrp4, Lrp6, Ltbp3, Map2k1, Mecp2, Meis2, Mfn1, Mia3, Mks1, Mmp13, Mmp20,
Mmp9, Mrtfb, Msx1, Mtor, Mvk, Naa80, Nfkbia, Nhs, Notch3, Npy1r, Nr3c1, Ntrk1, Odaph, Ofd1, Optn, Pax6, Pax9, Pcnt, Pex1, Pex26, Pex6, Phip, Pik3c2a, Pitx2, Plcg1,
Plxna1, Polr3a, Polr3b, Polr3gl, Pop1, Psph, Ptbp1, Ptch1, Pten, Pth1r, Relt, Rft1, Rig1, Rogdi, Rps6ka3, RT1-Bb, Runx2, Ryr1, S100b, Sack1h, Sall1, Satb1, Sbds, Scn5a, Seh1l,
Setd5, Shh, Six3, Slc10a7, Slc12a2, Slc24a4, Slc39a13, Smoc2, Sp6, Ssuh2, Stxbp1, Tbx1, Tbx3, Tgfbr2, Tlr4, Tmco1, Tmem208, Tnf, Tnfrsf1a, Tp63, Tra2b, Traf6, Trio, Trip11, Trpc5,
Tspear, Ttf2, Tymp, Tyr, Ubap1l, Vps4b, Vps54, Wdr72, Wnt10a, Wnt10b, Wwox, Zbtb20, Zbtb47, Zswim6

Disease: tooth disease
A mouth disease located in the teeth.
Identifier: DOID:1091
Synonyms: teeth disease; tooth diseases
Parent terms: is a mouth disease; is a Stomatognathic Diseases
Child terms with annotated genes: cerebellofaciodental syndrome (1); primary failure of tooth eruption (1); tooth resorption (2); dental fluorosis (3); teeth hard tissue disease (70); bruxism (17); Papillon-Lefevre disease (1); dentinogenesis imperfecta (8); dental pulp disease (10); Malocclusion (7); Tooth Loss (1); Tooth Injuries (1); Tooth Demineralization (8); Edentulous Mouth (2); Toothache (1); Tooth Abnormalities (193)
